# 3'-5'-DNA exonuclease activity

Organism: Homo sapiens
Source: Gene Ontology annotations
Aspect: molecular function
Evidence codes: IBA biological aspect of ancestor; IDA direct assay; IEA electronic annotation; ISS sequence or structural similarity; NAS non-traceable author statement; TAS traceable author statement

Catalysis of the sequential cleavage of mononucleotides from a free 3' terminus of a DNA molecule.

Genes annotated directly (13):
- MRE11 (MRE11 double strand break repair nuclease): enables, IDA PMID:26240375; IDA PMID:27889449; IDA (part of double-strand break repair via homologous recombination) PMID:29670289; IEA
- NME8 (NME/NM23 family member 8): enables, IDA PMID:16313181
- TATDN1 (TatD DNase domain containing 1): enables, IDA PMID:36881763; IBA
- NME1 (NME/NM23 nucleoside diphosphate kinase 1): enables, IDA PMID:14960567; IDA (occurs in nucleus) PMID:16313181
- EXD2 (exonuclease 3'-5' domain containing 2): enables, IDA PMID:31127291
- RAD9A (RAD9 checkpoint clamp component A): enables, IDA PMID:10713044
- REXO2 (RNA exonuclease 2): enables, IDA PMID:31588022
- NME5 (NME/NM23 family member 5): enables, IDA PMID:16313181
- POLD1 (DNA polymerase delta 1, catalytic subunit): enables, IBA
- NME7 (NME/NM23 family member 7): enables, IDA PMID:16313181
- APEX1 (apurinic/apyrimidinic endodeoxyribonuclease 1): enables, IDA PMID:1627644
- TREX2 (three prime repair exonuclease 2): enables, IDA PMID:11279105; IBA; IEA
- TREX1 (three prime repair exonuclease 1): enables, TAS PMID:10393201; IDA PMID:16818237; IDA PMID:33476576; ISS; 2 more

Complexes and other annotated entities (3):
- BRCA1-C complex: enables, NAS PMID:29709199
- DNA polymerase delta complex: enables, IDA PMID:20334433
- MRN double-strand break repair complex: enables, NAS PMID:31147924

Further genes annotated to more specific terms (7):
TATDN3, MEIOB, ISG20, APEX2, POLG, POLE, EXO5

Identifier: GO:0008296
Synonyms: 3'-5' exodeoxyribonuclease activity; 3'-5'-exodeoxyribonuclease activity
Parent terms: is a 3'-5' exonuclease activity; is a DNA exonuclease activity, producing 5'-phosphomonoesters
Child terms with annotated genes: single-stranded DNA 3'-5' DNA exonuclease activity (7); double-stranded DNA 3'-5' DNA exonuclease activity (5)
